# PMC5647100-mmr-16-04-4784.nxml--RAF1 RAF1

Organism: Homo sapiens
Source: Enrichr library Rummagene kinases
Set type: gene sets mined from supplementary tables of open-access papers
Resource: https://rummagene.com/

Genes (103):
- SETBP1 (SET binding protein 1)
- WT1 (WT1 transcription factor)
- SRC (SRC proto-oncogene, non-receptor tyrosine kinase)
- TOP1 (DNA topoisomerase I)
- SDHB (succinate dehydrogenase complex iron sulfur subunit B)
- TSC2 (TSC complex subunit 2)
- U2AF1 (U2 small nuclear RNA auxiliary factor 1)
- SGK1 (serum/glucocorticoid regulated kinase 1)
- STXBP2 (syntaxin binding protein 2)
- TLE4 (TLE family member 4, transcriptional corepressor)
- RB1 (RB transcriptional corepressor 1)
- SUFU (SUFU negative regulator of hedgehog signaling)
- RASGEF1A (RasGEF domain family member 1A)
- TP63 (tumor protein p63)
- STAT5B (signal transducer and activator of transcription 5B)
- SMC3 (structural maintenance of chromosomes 3)
- SDHAF2 (succinate dehydrogenase complex assembly factor 2)
- TRAF5 (TNF receptor associated factor 5)
- SMAD7 (SMAD family member 7)
- XPA (XPA, DNA damage recognition and repair factor)
- SMAD4 (SMAD family member 4)
- RICTOR (RPTOR independent companion of MTOR complex 2)
- ZBTB20 (zinc finger and BTB domain containing 20)
- RHOA (ras homolog family member A)
- SBDS (SBDS ribosome maturation factor)
- TGFBR2 (transforming growth factor beta receptor 2)
- YAP1 (Yes1 associated transcriptional regulator)
- STAT3 (signal transducer and activator of transcription 3)
- UNC13D (unc-13 homolog D)
- SUZ12 (SUZ12 polycomb repressive complex 2 subunit)
- SLX4 (SLX4 structure-specific endonuclease subunit)
- STAT5A (signal transducer and activator of transcription 5A)
- ROS1 (ROS proto-oncogene 1, receptor tyrosine kinase)
- TTF1 (transcription termination factor 1)
- SH2D1A (SH2 domain containing 1A)
- RPTOR (regulatory associated protein of MTOR complex 1)
- TPMT (thiopurine S-methyltransferase)
- SF3B1 (splicing factor 3b subunit 1)
- BIRC8 (baculoviral IAP repeat containing 8)
- ZRSR2 (zinc finger CCCH-type, RNA binding motif and serine/arginine rich 2)
- SMC1A (structural maintenance of chromosomes 1A)
- SMO (smoothened, frizzled class receptor)
- SDHC (succinate dehydrogenase complex subunit C)
- TOP2A (DNA topoisomerase II alpha)
- SETD2 (SET domain containing 2, histone lysine methyltransferase)
- SMARCA4 (SWI/SNF related BAF chromatin remodeling complex subunit ATPase 4)
- RHBDF2 (rhomboid 5 homolog 2)
- SOX2 (SRY-box transcription factor 2)
- UGT1A1 (UDP glucuronosyltransferase family 1 member A1)
- TNFRSF19 (TNF receptor superfamily member 19)
- STX11 (syntaxin 11)
- TLE1 (TLE family member 1, transcriptional corepressor)
- STAG2 (STAG2 cohesin complex component)
- VHL (von Hippel-Lindau tumor suppressor)
- XPO1 (exportin 1)
- STIL (STIL centriolar assembly protein)
- TERT (telomerase reverse transcriptase)
- RUNX1 (RUNX family transcription factor 1)
- SERP2 (stress associated endoplasmic reticulum protein family member 2)
- RNF43 (ring finger protein 43)
- SMAD2 (SMAD family member 2)
- STMN1 (stathmin 1)
- SMAD3 (SMAD family member 3)
- SRSF2 (serine and arginine rich splicing factor 2)
- TYR (tyrosinase)
- RELN (reelin)
- TRAF3 (TNF receptor associated factor 3)
- TYMS (thymidylate synthetase)
- XRCC1 (X-ray repair cross complementing 1)
- SMARCB1 (SWI/SNF related BAF chromatin remodeling complex subunit B1)
- TNFRSF17 (TNF receptor superfamily member 17)
- WRN (WRN RecQ like helicase)
- TSHR (thyroid stimulating hormone receptor)
- ZRSR2P1 (ZRSR2 pseudogene 1)
- CCN6 (cellular communication network factor 6)
- TUBB3 (tubulin beta 3 class III)
- ZNF217 (zinc finger protein 217)
- TRAF2 (TNF receptor associated factor 2)
- ZAP70 (zeta chain of T cell receptor associated protein kinase 70)
- ZNF703 (zinc finger protein 703)
- TET2 (tet methylcytosine dioxygenase 2)
- TNFAIP3 (TNF alpha induced protein 3)
- RET (ret proto-oncogene)
- TMEM127 (transmembrane protein 127)
- VEGFA (vascular endothelial growth factor A)
- XPC (XPC complex subunit, DNA damage recognition and repair factor)
- STK11 (serine/threonine kinase 11)
- XIAP (X-linked inhibitor of apoptosis)
- RRM1 (ribonucleotide reductase catalytic subunit M1)
- TEK (TEK receptor tyrosine kinase)
- TEKT4 (tektin 4)
- TSC1 (TSC complex subunit 1)
- TCN2 (transcobalamin 2)
- SDHD (succinate dehydrogenase complex subunit D)
- RECQL4 (RecQ like helicase 4)
- RARA (retinoic acid receptor alpha)
- RNF146 (ring finger protein 146)
- SDHA (succinate dehydrogenase complex flavoprotein subunit A)
- SYN3 (synapsin III)
- TNFRSF14 (TNF receptor superfamily member 14)
- SPOP (speckle type BTB/POZ protein)
- TP53 (tumor protein p53)
- TMPRSS2 (transmembrane serine protease 2)

Study: PMC5647100
